Gene list: Proportionate short stature
Species: Homo sapiens
Database: Enrichr library DisGeNET
Set type: genes associated with a disease
Resource: https://www.disgenet.org

Genes (9):
ACAN, ADAMTS10, ATR, FBN1, HADH, NPR2, TBCE, TKT, TRPS1
